Organism: Candida albicans SC5314
Source: Gene Ontology annotations
Aspect: biological process
Evidence codes: IBA biological aspect of ancestor; IEA electronic annotation

Genes annotated directly (4):
- ADE2 (phosphoribosylaminoimidazole carboxylase): involved in, IBA
- ADO1 (adenosine kinase): involved in, IBA
- CAALFM_C200180CA (uncharacterized protein): acts upstream of or within, IEA
- CAALFM_C208460CA (uncharacterized protein): acts upstream of or within, IEA | involved in, IBA

Further genes annotated to more specific terms (13):
- AAH1 (adenine deaminase)
- ADE1 (phosphoribosylaminoimidazolesuccinocarboxamide synthase)
- ADE4 (amidophosphoribosyltransferase)
- ADE5,7 (bifunctional aminoimidazole ribotide synthase/glycinamide ribotide synthase)
- ADE8 (phosphoribosylglycinamide formyltransferase)
- APT1 (adenine phosphoribosyltransferase)
- BAS1 (Myb-related transcription factor BAS1)
- CAALFM_C201540WA (uncharacterized protein)
- DAL1 (allantoinase)
- GDA100
- GRF10 (Grf10p)
- HPT1 (hypoxanthine phosphoribosyltransferase)
- MIS11 (trifunctional formate-tetrahydrofolate ligase/methenyltetrahydrofolate cyclohydrolase/methylenetetrahydrofolate dehydrogenase)

GO term: purine nucleobase metabolic process
The chemical reactions and pathways involving purine nucleobases, one of the two classes of nitrogen-containing ring compounds found in DNA and RNA, which include adenine and guanine.
Identifier: GO:0006144
Synonyms: purine base metabolic process; purine base metabolism
Parent terms: is a nucleobase metabolic process; is a purine-containing compound metabolic process
Child terms with annotated genes: purine nucleobase catabolic process (5); purine nucleobase biosynthetic process (10); adenine metabolic process (9); guanine metabolic process (1); hypoxanthine metabolic process (2); xanthine metabolic process (1)
